Gene list: Oculocutaneous albinism type 6 ORPHA:370097
Species: Homo sapiens
Database: Enrichr library Orphanet Augmented 2021
Set type: genes associated with a disease
Resource: http://www.orphadata.org/

Genes (101):
AADACL2, ABCB5, ALK, ALX1, ANK2, BCHE, BIRC7, BPIFC, C10orf90, CBX3P7, CCDC140, CDH19, CDON, CHL1, CNTN1, DCT, DIPK1C, EDNRB, EPHA5, FABP7, FLG, FLG2, FRG2DP, FRG2HP, GPM6B,
GPR143, H1-9P, HMCN1, HPS4, IGSF11, IRX6, KCNJ13, KIAA1549L, KPLCE, KPRP, KRT27, KRT77, KRTDAP, LAMB4, LCE1A, LCE1B, LCE1C, LCE1D, LCE1F, LCE2A, LCE2B, LCE2C, LCE2D, LCE4A, LCE5A,
LCE6A, LGI3, LORICRIN, LSAMP, LZTS1, MDGA2, MLANA, MUC7, MYEF2, MYO5A, NEU2, NLGN1, NRG3, OCA2, OR7E101P, PAX3, PCSK2, PI15, PKNOX2, PLP1, PMEL, PMP2, POU3F1, PTPRZ1, RLBP1,
ROBO2, ROPN1, ROPN1B, RXRG, S100B, SERPINA12, SERPINB12, SLC24A5, SLC45A2, SLC5A4, SLC6A15, SLITRK2, SORCS1, SOX10, SOX5, SPRR2G, STK32A, SYT14P1, TFAP2B, TRIM51, TRIM51CP, TRIM63, TRPM1, TYR, TYRP1,
ZYG11AP1
